Organism: Candida albicans SC5314
Source: Gene Ontology annotations
Aspect: cellular component
Evidence codes: IBA biological aspect of ancestor

Genes annotated directly (2):
- PAN3 (Pan3p): part of, IBA
- CAALFM_C109070WA (poly(A)-specific ribonuclease): part of, IBA

GO term: PAN complex
A complex that possesses poly(A)-specific ribonuclease activity; catalyzes the message-specific shortening of mRNA poly(A) tails. Contains at least two subunits, known as Pan2p and Pan3p in Saccharomyces.
Identifier: GO:0031251
Synonyms: poly(A) nuclease complex
Parent terms: is a exoribonuclease complex; part of cytoplasm
